Organism: Homo sapiens
Source: Gene Ontology annotations
Aspect: biological process
Evidence codes: IBA biological aspect of ancestor; IEA electronic annotation; IMP mutant phenotype; ISS sequence or structural similarity

Genes annotated directly (6):
- TGFBR2 (transforming growth factor beta receptor 2): involved in, ISS; IEA
- TWIST1 (twist family bHLH transcription factor 1): involved in, IMP PMID:8988166; IMP PMID:8988167; IEA
- FGFR2 (fibroblast growth factor receptor 2): involved in, IMP PMID:7874170; IMP PMID:7987400
- PDGFRA (platelet derived growth factor receptor alpha): involved in, ISS; IBA; IEA
- IRX5 (iroquois homeobox 5): involved in, IMP PMID:22581230
- EIF4A3 (eukaryotic translation initiation factor 4A3): involved in, IMP PMID:24360810

Genes annotated directly: involved in, ISS (4):
SIX1 TBX1 TFAP2A TGFBR1

Further genes annotated to more specific terms (5):
- NIPBL (NIPBL cohesin loading factor)
- HOXA1 (homeobox A1)
- MTHFD1 (methylenetetrahydrofolate dehydrogenase, cyclohydrolase and formyltetrahydrofolate synthetase 1)
- MTHFD1L (methylenetetrahydrofolate dehydrogenase (NADP+ dependent) 1 like)
- LHX1 (LIM homeobox 1)

GO term: embryonic cranial skeleton morphogenesis
The process in which the anatomical structures of the cranial skeleton are generated and organized during the embryonic phase.
Identifier: GO:0048701
Synonyms: embryonic cranium morphogenesis
Parent terms: is a embryonic skeletal system morphogenesis; part of cranial skeletal system development
Child terms with annotated genes: embryonic neurocranium morphogenesis (3); embryonic viscerocranium morphogenesis (5)
